Gene list: antibacterial humoral response
Species: Homo sapiens
Database: Harmonizome dataset GO Biological Process Annotations 2025
Description: An immune response against bacteria mediated through a body fluid. Examples of this process are the antibacterial humoral responses in Mus musculus and Drosophila melanogaster. (Gene Ontology, GO_0019731)
Link: http://amigo.geneontology.org/amigo/term/GO:0019731
Set type: biological process
Association: gene-biological process associations from curated gene annotations
Measurement: association by literature curation

Genes (54):
ADM ANG APP B2M BPI BPIFA1 CALCA CHAMP1 CPAMD8 CTSG DEFA1 DEFA3 DEFA4 DEFA5 DEFA6 DEFB1 DMBT1 FAU FGA FGB H2BC11 H2BC12 H2BC12L H2BC21 H2BC4
HLA-A HLA-E JCHAIN LTF NPY PI3 PLA2G1B PLA2G6 RNASE2 RNASE3 RNASE4 RNASE6 RNASE7 RPL39 SEMG1 SEMG2 SLPI SPRR2A TAC1 TF WFDC10A WFDC10B WFDC11 WFDC12 WFDC13
WFDC2 WFDC3 WFDC5 WFDC9
